GO term: chitin catabolic process
Species: Xenopus tropicalis
Database: Gene Ontology annotations
Description: The chemical reactions and pathways resulting in the breakdown of chitin, a linear polysaccharide consisting of beta-(1->4)-linked N-acetyl-D-glucosamine residues.
Identifier: GO:0006032
Synonyms: beta-1,4-linked N-acetylglucosamine catabolic process; beta-1,4-linked N-acetylglucosamine catabolism; chitin breakdown; chitin catabolism; chitin degradation
Parent terms: is a aminoglycan catabolic process; is a chitin metabolic process; is a glucosamine-containing compound catabolic process
Aspect: biological process
Evidence codes: IBA biological aspect of ancestor; IEA electronic annotation

Genes annotated directly (1):
- chit1 (chitinase 1 (chitotriosidase)): acts upstream of or within, IEA | involved in, IBA

Genes annotated directly: acts upstream of or within, IEA (4):
- chia (chitinase acidic)
- ctbs (chitobiase)
- LOC100494478 (di-N-acetylchitobiase)
- XB5763442 (provisional ortholog of chitinase acidic)
